Muscle fiber atrophy
Homo sapiens, DisGeNET, all sources

UMLS: C0333751
Class: Cell or Molecular Dysfunction

Score 0.1 to 0.3 (25):
- CHAT (choline O-acetyltransferase)
- COL13A1 (collagen type XIII alpha 1 chain)
- HNRNPA2B1 (heterogeneous nuclear ribonucleoprotein A2/B1)
- LAMA2 (laminin subunit alpha 2)
- MYH7 (myosin heavy chain 7)
- MYO9A (myosin IXA)
- POLG (DNA polymerase gamma, catalytic subunit)
- SLC18A3 (solute carrier family 18 member A3)
- SLC25A1 (solute carrier family 25 member 1)
- SNAP25 (synaptosome associated protein 25)
- VAMP1 (vesicle associated membrane protein 1)
- TK2 (thymidine kinase 2)
- TTN (titin)
- TRIP4 (thyroid hormone receptor interactor 4)
- VPS13A (vacuolar protein sorting 13 homolog A)
- TOR1AIP1 (torsin 1A interacting protein 1)
- SELENON (selenoprotein N)
- SLC5A7 (solute carrier family 5 member 7)
- TRAPPC11 (trafficking protein particle complex subunit 11)
- IFIH1 (interferon induced with helicase C domain 1)
- SYT2 (synaptotagmin 2)
- TANGO2 (transport and golgi organization 2 homolog)
- ANO5 (anoctamin 5)
- STAC3 (SH3 and cysteine rich domain 3)
- AGRN (agrin)
